respiratory chain complex IV assembly
Macaca mulatta, Gene Ontology annotations

The aggregation, arrangement and bonding together of a set of components to form respiratory chain complex IV (also known as cytochrome c oxidase), the terminal member of the respiratory chain of the mitochondrion and some aerobic bacteria. Cytochrome c oxidases are multi-subunit enzymes containing from 13 subunits in the mammalian mitochondrial form to 3-4 subunits in the bacterial forms.

Identifier: GO:0008535
Synonyms: cytochrome c oxidase complex assembly
Parent terms: is a cytochrome complex assembly
Child terms with annotated genes: mitochondrial respiratory chain complex IV assembly (29)
Aspect: biological process
Evidence codes: IBA biological aspect of ancestor; IEA electronic annotation

Genes annotated directly (4):
- COA7 (cytochrome c oxidase assembly factor 7): involved in, IBA
- COX3 (cytochrome c oxidase subunit III): involved in, IEA
- COX10 (cytochrome c oxidase assembly factor heme A:farnesyltransferase COX10): involved in, IEA
- COA6 (cytochrome c oxidase assembly factor 6): involved in, IBA; IEA

Further genes annotated to more specific terms (27):
- SCO1 (synthesis of cytochrome C oxidase 1)
- A0A5F7ZCK0
- COX20 (cytochrome c oxidase assembly factor COX20)
- COX18 (cytochrome c oxidase assembly factor COX18)
- COA3 (cytochrome c oxidase assembly factor 3)
- A0A5F8AA20
- TIMM21 (translocase of inner mitochondrial membrane 21)
- UQCC5 (ubiquinol-cytochrome c reductase complex assembly factor 5)
- COA1 (cytochrome c oxidase assembly factor 1)
- TMEM223 (transmembrane protein 223)
- C4orf52
- COX11 (cytochrome c oxidase copper chaperone COX11)
- UQCC6 (ubiquinol-cytochrome c reductase complex assembly factor 6)
- COA4 (cytochrome c oxidase assembly factor 4 homolog)
- COX19 (cytochrome c oxidase assembly factor COX19)
- LOC716161
- PET100 (PET100 cytochrome c oxidase chaperone)
- COX16 (cytochrome c oxidase assembly factor COX16)
- COA5 (cytochrome c oxidase assembly factor 5)
- SMIM20 (small integral membrane protein 20)
- BCS1L (BCS1 homolog, ubiquinol-cytochrome c reductase complex chaperone)
- PL-5283
- LOC695277 (cytochrome c oxidase assembly factor 3 homolog, mitochondrial)
- FASTKD3 (FAST kinase domains 3)
- SURF1 (SURF1 cytochrome c oxidase assembly factor)
- CEP89 (centrosomal protein 89)
- COX17 (cytochrome c oxidase copper chaperone COX17)
